B cell receptor transport into membrane raft
Sus scrofa, Gene Ontology annotations

The directed movement of a B cell receptor into a membrane raft.

Identifier: GO:0032597
Synonyms: B cell receptor translocation into membrane raft; B cell receptor transport into lipid raft; BCR translocation into membrane raft; BCR transport into membrane raft
Parent terms: is a B cell receptor transport within lipid bilayer; is a protein transport into membrane raft
Aspect: biological process
Evidence codes: IEA electronic annotation

Genes annotated directly (1):
- CD24: involved in, IEA
